# IRX3 (iroquois homeobox 3)

Organism: Homo sapiens
Source: ChEA3, GTEx co-expression library
Content: the 300 genes whose expression follows the factor's most closely across GTEx samples

Co-expressed genes (300):
IRX5, IL20RA, PPP1R13L, TFAP2A, GATA3, TFAP2C, IRX4, IRF6, TNS4, IRX2, PLA2G4F, CASZ1, GJB3, NECTIN4, NKPD1, KRTDAP, TP63, KLC3, CTNNBIP1, TINCR, WFDC5, TLCD3A, IL20RB, TGM5, BNIPL,
COL17A1, KRT80, ZNF750, JUP, ADGRF4, CERS3, GRHL2, RDH13, PERP, POU2F3, TRIM29, LY6G6C, CAMSAP3, SBSN, RNF39, ETV3, PKP1, DMKN, ABCA12, EDDM13, TMPRSS13, HS3ST6, LAMB4, ARHGEF19, ACER1,
SDR42E1, SACK1C, SDR9C7, NIPAL4, TRIM35, DSC3, ALDH3B2, LYPD6B, TUFT1, SLC39A2, ACAD9, RDH12, GJB5, SERPINB5, CARD14, EPHX3, IFFO2, PARD6G, CAPNS2, GAN, BPIFC, KCNK7, ADGRF2P, OVCH2, CLDN1,
IL36R, EPHB3, DSP, VAV3, GJB4, LGALS7, THEM5, LINC00640, DEGS2, TMEM45A, EFNA3, ARHGEF5, CYP4F22, PSAPL1, LIPM, FOXN1, KRT1, KLF4, SACK1G, PPP1R14C, SDC1, LINC02247, PGLYRP3, COL7A1, ALOXE3,
EFNA4, CASP14, POF1B, KRT77, DEGS1, BICD2, SACK1B, ALOX12B, ATP6V1C2, DLX5, RAPGEFL1, PKP3, AADACL2, MYCL, HOPX, ANKRD35, SMAD5-AS1, CELSR1, KLK11, LIPK, KLK7, ACVR2A, GPR87, KRT10, SPTLC3,
KLK5, EXPH5, CLTB, LGALSL, VANGL2, LYPD5, SERPINA12, OVOL2, CARD18, HR, PGLYRP4, SLC10A6, HOXC13-AS, SPTSSB, SP6, IL17RE, REEP4, CENPP, DAPL1, ADAM15, TMEM134, KRT23, XKRX, AHNAK2, RARG,
SPPL3, MLIP-IT1, HNRNPA1P33, TNFRSF19, RNF227, RPLP1, ZNF57, GLTP, CDC42BPG, PLEKHN1, TET3, DSC1, UNC93A, CALML5, CWH43, SACK1F, HELT, EVPL, DSG1, GSDMA, NTF4, LORICRIN, PLA2G4E, PNLIPRP3, SERPINB7,
BLMH, RORA, RPS6KB2, SDR16C5, GRHL1, KRT14, FAM110A, PROM2, CD207, C3orf52, LYPD3, CCDC120, RALBP1, KDF1, LINC02560, PGAP2, CD1A, ESRP1, ZNF273, RASSF10, DLX3, IGSF3, CLEC2A, KLF5, EGFR,
IDE, TMEM79, NIPAL1, IL37, IPPK, KPLCE, ZBTB7B, SULT2B1, IGFL3, STK24, TMEM254, LAD1, DLK2, GAL3ST4, WEE1, WNT7B, SLC61A1, OR5P2, CDX4, RAB38, GPR157, PHLDB3, ARHGAP40, SLC12A9-AS1, CDHR1,
ASPRV1, CBLC, BAIAP2, IGFL2, SIK1, ELOVL4, SPINT3, TACSTD2, ZNF440, MGME1, CDSN, OR5P3, SLC46A2, GRB7, RHOV, IL36B, EFNA5, OVOL1-AS1, SYT8, ARHGEF35, INKA1, SEMA3F, MIR205HG, LRP4-AS1, CPA4,
SPINT1, FLG2, NECTIN1, C2CD4D, KPRP, TMEM86A, ELOVL1, LINC01550, SERPINB12, SH2D3A, KLK8, IL36RN, PLA2G2F, LINC00885, CHMP4C, ACVR1B, VPS36, RAB25, C6orf132, MAP3K1, TOP6BL, GGT6, IL18, WNT3, LDAF1,
ACBD3-AS1, ERBB2, KLRF2, NCCRP1, LINC02067, TFAP2B, LCE2B, LINC00504, UBAC2, CCL27, EEF2K, LINC02518, MLANA, CST6, PNPLA1, KLF3, PLA2G4E-AS1, C19orf33, LINC01805, SACK1H, WNT4, LCE1C, CXADR, IQANK1, LINC01254
